# primary ovarian insufficiency 16

Organism: Mus musculus
Source: Rat Genome Database disease ontology annotations
Evidence codes: IAGP association of genotype and phenotype; ISO sequence orthology

A primary ovarian insufficiency that is characterized by onset of amenorrhea early in the fourth decade of life, accompanied by elevated follicle-stimulating hormone levels and low estradiol levels and that has material basis in heterozygous mutation in the BNC1 gene on chromosome 15q25.

Genes annotated directly (12):
- Axl (AXL receptor tyrosine kinase): ISO from ClinVar PMID:25741868
- Bnc1 (basonuclin zinc finger protein 1): IAGP from MouseDO; ISO from OMIM; ISO from ClinVar PMID:25741868
- Nobox (NOBOX oogenesis homeobox): ISO from ClinVar PMID:17701902
- Prdm9 (PR domain containing 9): ISO from ClinVar PMID:25741868
- Figla (folliculogenesis specific basic helix-loop-helix): ISO from ClinVar PMID:25741868
- Ankrd31 (ankyrin repeat domain 31): ISO from ClinVar PMID:25741868
- Pgrmc1 (progesterone receptor membrane component 1): ISO from ClinVar PMID:25741868
- Brca2 (breast cancer 2, early onset): ISO from ClinVar PMID:15131399
- Bmpr2 (bone morphogenetic protein receptor type 2): ISO from ClinVar PMID:28492532
- Brip1 (BRCA1 interacting protein C-terminal helicase 1): ISO from ClinVar PMID:25741868
- Nr5a1 (nuclear receptor subfamily 5, group A, member 1): ISO from ClinVar PMID:17656604
- Gdf9 (growth differentiation factor 9): ISO from ClinVar PMID:25741868

Genes annotated directly: ISO from ClinVar (11):
Amh, Amhr2, Bmp15, Foxl2, Fshr, Hfm1, Msh4, Polr2c, Smc1b, Sohlh1, Spidr

Identifier: DOID:0080873
Synonyms: genetic non-acquired premature ovarian failure; POF16; premature ovarian failure 16
Parent terms: is a autosomal dominant disease; is a primary ovarian insufficiency
